positive regulation by organism of apoptotic process in other organism involved in symbiotic interaction
Homo sapiens, miEAA, miRPathDB GO Biological process mature

microRNAs (1):
hsa-miR-25-3p
